microRNA set: angiotensin receptor binding (GO:0031701)
Species: Homo sapiens
Database: miEAA, GO Annotations indirect mature

microRNAs (73):
hsa-miR-125a-3p, hsa-miR-1296-3p, hsa-miR-1302, hsa-miR-1343-5p, hsa-miR-1470, hsa-miR-149-5p, hsa-miR-150-5p, hsa-miR-181a-5p, hsa-miR-181b-5p, hsa-miR-181c-5p, hsa-miR-181d-5p, hsa-miR-186-5p, hsa-miR-1914-3p, hsa-miR-194-3p, hsa-miR-2115-5p, hsa-miR-223-5p, hsa-miR-2276-5p, hsa-miR-26b-5p, hsa-miR-3140-3p, hsa-miR-3150a-3p, hsa-miR-3175, hsa-miR-3184-5p, hsa-miR-3202, hsa-miR-330-5p, hsa-miR-335-5p,
hsa-miR-361-3p, hsa-miR-3913-3p, hsa-miR-3934-5p, hsa-miR-423-5p, hsa-miR-4271, hsa-miR-4298, hsa-miR-4450, hsa-miR-4469, hsa-miR-4640-3p, hsa-miR-4645-3p, hsa-miR-4667-3p, hsa-miR-4710, hsa-miR-4725-3p, hsa-miR-4747-5p, hsa-miR-4779, hsa-miR-491-5p, hsa-miR-5194, hsa-miR-5196-5p, hsa-miR-525-3p, hsa-miR-568, hsa-miR-574-5p, hsa-miR-605-3p, hsa-miR-6077, hsa-miR-6126, hsa-miR-615-3p,
hsa-miR-642a-5p, hsa-miR-6734-5p, hsa-miR-6738-5p, hsa-miR-6763-5p, hsa-miR-6779-5p, hsa-miR-6780b-5p, hsa-miR-6783-5p, hsa-miR-6804-5p, hsa-miR-6825-5p, hsa-miR-6857-5p, hsa-miR-6859-3p, hsa-miR-6867-5p, hsa-miR-6887-3p, hsa-miR-6892-3p, hsa-miR-7106-5p, hsa-miR-7515, hsa-miR-764, hsa-miR-765, hsa-miR-92a-2-5p, hsa-miR-92a-3p, hsa-miR-939-5p, hsa-miR-9500, hsa-miR-98-5p
